Abnormality of the autonomic nervous system
Homo sapiens, Human Phenotype Ontology gene annotations

An abnormality of the autonomic nervous system.

Identifier: HP:0002270
Parent terms: is a Abnormality of the peripheral nervous system
Child terms with annotated genes: Abnormal autonomic nervous system morphology (152); Abnormal autonomic nervous system physiology (134)

Genes with this phenotype in their diseases (34):
- ATL1 (atlastin GTPase 1): Hereditary sensory and autonomic neuropathy type 1 (ORPHA:36386, very frequent)
- ATL3 (atlastin GTPase 3): Hereditary sensory and autonomic neuropathy type 1 (ORPHA:36386, very frequent)
- BDNF (brain derived neurotrophic factor): Congenital central hypoventilation syndrome (ORPHA:661, very frequent)
- CDON (cell adhesion associated, oncogene regulated): Semilobar holoprosencephaly (ORPHA:220386, frequent); Midline interhemispheric variant of holoprosencephaly (ORPHA:93926, frequent); Lobar holoprosencephaly (ORPHA:93924, frequent); 1 more
- CRIPTO (cripto, EGF-CFC family member): Semilobar holoprosencephaly (ORPHA:220386, frequent); Midline interhemispheric variant of holoprosencephaly (ORPHA:93926, frequent); Lobar holoprosencephaly (ORPHA:93924, frequent); 1 more
- DISP1 (dispatched RND transporter family member 1): Semilobar holoprosencephaly (ORPHA:220386, frequent); Midline interhemispheric variant of holoprosencephaly (ORPHA:93926, frequent); Lobar holoprosencephaly (ORPHA:93924, frequent); 1 more
- DLL1 (delta like canonical Notch ligand 1): Semilobar holoprosencephaly (ORPHA:220386, frequent); Midline interhemispheric variant of holoprosencephaly (ORPHA:93926, frequent); Lobar holoprosencephaly (ORPHA:93924, frequent); 1 more
- EDN3 (endothelin 3): Congenital central hypoventilation syndrome (ORPHA:661, very frequent)
- FGF8 (fibroblast growth factor 8): Semilobar holoprosencephaly (ORPHA:220386, frequent); Midline interhemispheric variant of holoprosencephaly (ORPHA:93926, frequent); Lobar holoprosencephaly (ORPHA:93924, frequent); 1 more
- FGFR1 (fibroblast growth factor receptor 1): Semilobar holoprosencephaly (ORPHA:220386, frequent); Lobar holoprosencephaly (ORPHA:93924, frequent)
- FOXH1 (forkhead box H1): Semilobar holoprosencephaly (ORPHA:220386, frequent); Midline interhemispheric variant of holoprosencephaly (ORPHA:93926, frequent); Lobar holoprosencephaly (ORPHA:93924, frequent); 1 more
- FXN (frataxin): Friedreich ataxia (ORPHA:95, frequent)
- GAS1 (growth arrest specific 1): Semilobar holoprosencephaly (ORPHA:220386, frequent); Midline interhemispheric variant of holoprosencephaly (ORPHA:93926, frequent); Lobar holoprosencephaly (ORPHA:93924, frequent); 1 more
- GCK (glucokinase): Congenital glucokinase-related hyperinsulinism (ORPHA:79299, very rare)
- GDNF (glial cell derived neurotrophic factor): Congenital central hypoventilation syndrome (ORPHA:661, very frequent)
- GLI2 (GLI family zinc finger 2): Semilobar holoprosencephaly (ORPHA:220386, frequent); Midline interhemispheric variant of holoprosencephaly (ORPHA:93926, frequent); Lobar holoprosencephaly (ORPHA:93924, frequent); 1 more
- LBX1 (ladybird homeobox 1): Congenital central hypoventilation syndrome (ORPHA:661, very frequent)
- MYO1H (myosin IH): Congenital central hypoventilation syndrome (ORPHA:661, very frequent)
- NODAL (nodal growth differentiation factor): Semilobar holoprosencephaly (ORPHA:220386, frequent); Midline interhemispheric variant of holoprosencephaly (ORPHA:93926, frequent); Lobar holoprosencephaly (ORPHA:93924, frequent); 1 more
- NTRK1 (neurotrophic receptor tyrosine kinase 1): Hereditary sensory and autonomic neuropathy type 4 (ORPHA:642, occasional)
- PHOX2B (paired like homeobox 2B): Congenital central hypoventilation syndrome (ORPHA:661, very frequent)
- PLCH1 (phospholipase C eta 1): Alobar holoprosencephaly (ORPHA:93925, frequent)
- PTCH1 (patched 1): Semilobar holoprosencephaly (ORPHA:220386, frequent); Midline interhemispheric variant of holoprosencephaly (ORPHA:93926, frequent); Lobar holoprosencephaly (ORPHA:93924, frequent); 1 more
- RAD21 (RAD21 cohesin complex component): Mungan syndrome (OMIM:611376)
- SHH (sonic hedgehog signaling molecule): Semilobar holoprosencephaly (ORPHA:220386, frequent); Midline interhemispheric variant of holoprosencephaly (ORPHA:93926, frequent); Lobar holoprosencephaly (ORPHA:93924, frequent); 1 more
- SIX3 (SIX homeobox 3): Semilobar holoprosencephaly (ORPHA:220386, frequent); Midline interhemispheric variant of holoprosencephaly (ORPHA:93926, frequent); Lobar holoprosencephaly (ORPHA:93924, frequent); 1 more
- SMC1A (structural maintenance of chromosomes 1A): Semilobar holoprosencephaly (ORPHA:220386, frequent)
- SPTLC1 (serine palmitoyltransferase long chain base subunit 1): Hereditary sensory and autonomic neuropathy type 1 (ORPHA:36386, very frequent)
- SPTLC2 (serine palmitoyltransferase long chain base subunit 2): Hereditary sensory and autonomic neuropathy type 1 (ORPHA:36386, very frequent)
- STAG2 (STAG2 cohesin complex component): Semilobar holoprosencephaly (ORPHA:220386, frequent); Alobar holoprosencephaly (ORPHA:93925, frequent)
- STIL (STIL centriolar assembly protein): Semilobar holoprosencephaly (ORPHA:220386, frequent); Midline interhemispheric variant of holoprosencephaly (ORPHA:93926, frequent); Lobar holoprosencephaly (ORPHA:93924, frequent); 1 more
- TGIF1 (TGFB induced factor homeobox 1): Semilobar holoprosencephaly (ORPHA:220386, frequent); Midline interhemispheric variant of holoprosencephaly (ORPHA:93926, frequent); Lobar holoprosencephaly (ORPHA:93924, frequent); 1 more
- TWNK (twinkle mtDNA helicase): Infantile-onset spinocerebellar ataxia (ORPHA:1186, very frequent)
- ZIC2 (Zic family zinc finger 2): Semilobar holoprosencephaly (ORPHA:220386, frequent); Midline interhemispheric variant of holoprosencephaly (ORPHA:93926, frequent); Lobar holoprosencephaly (ORPHA:93924, frequent); 1 more

Further genes annotated to more specific terms (271):
WFS1, B2M, ZNF423, LEPR, GP1BB, FANCI, CYP11B2, NF1, COL1A1, UCHL1, FANCM, PIGW, IL12A, TUBB3, CEP290, TUBA1A, KATNIP, PAX3, SNCA, TMEM216, ARVCF, RAD51C, SDHAF2, TRIM32, IFT172,
ASCL1, UFD1, SPIB, LZTFL1, B9D1, CHCHD2, KRAS, PIBF1, PIGY, FANCC, KIAA0586, NSD1, GMPPA, POLR3A, FANCA, IRF5, MBTPS2, SLC1A3, ARX, TMEM231, RFC1, PIGV, MYCN, UBE2T, CBY1,
POU2AF1, GIGYF2, SNCAIP, PLA2G6, IL12RB1, ARL6, PSAP, HEXB, FANCG, ERCC4, TCTN1, TCTN3, SCAPER, TMEM138, FANCF, LRRK2, DBH, GBE1, VPS13A, INPP5E, ALK, SCN3A, SREBF1, ELP1, SYNJ1,
GSN, ACTG2, DNAJC13, RNU2-2, PINK1, MKKS, KITLG, GFAP, SDHD, B9D2, XRCC2, ZEB2, DDX59, TNPO3, SETBP1, BRCA2, EDNRB, RHOBTB2, LEP, SCLT1, NRTN, SLC6A2, RAB3A, PALB2, FOXF1,
PARK7, DNMT3A, SUFU, SH2B1, CISD2, BBS1, BBS4, ATP1A3, SIM1, CEP120, SEMA3C, ECE1, TMEM67, CCT5, NPHP1, GLA, CEP41, FMR1, FBXO7, MT-TT, BBS7, CPLANE1, MECP2, BRIP1, ATXN2,
ADH1C, VPS11, TOGARAM1, FANCE, BBS5, VPS13C, PGAP3, HACE1, PIGO, FANCD2, MAD2L2, PDE6D, CTSA, BBS10, JMJD1C, MICAL1, RREB1, SDHC, ACOX1, TMEM127, PRNP, ARMC9, MITF, MAX, GABBR2,
BBS9, CRELD1, VPS35, TM2D3, ABCD1, ATXN8OS, ATP7A, MKS1, COMT, SOX10, SDCCAG8, HYLS1, ERBB3, SNAI2, VHL, PIGN, TSPYL1, RFWD3, BCOR, CCDC28B, TXN2, SLC18A2, COL5A1, KIT, CAV1,
BBIP1, SLC25A11, LIFR, NAA10, ERBB2, DHCR7, ARSA, HTRA2, COQ2, KIAA0753, SCN9A, L1CAM, LMNB1, RAD51, GNB2, MDH2, PIGL, KIF1B, EIF4G1, IFT27, TMEM237, KIFBP, PGAP2, SDHA, BRCA1,
RELN, TBP, FANCB, CACNA1A, TCF4, PPOX, MMEL1, RPGRIP1L, SDHB, DNAJC6, BRAT1, CSPP1, CFAP418, ATP1A2, LIN28B, AAAS, NR4A2, SPG11, RET, SCN11A, FH, SLC2A1, HIRA, LGI1, LMO1,
TNFSF15, AHI1, MAPT, SF3B4, OFD1, APC2, CHRNA3, FAAP100, ARL13B, ARL3, RMRP, DDX3X, TYR, ATRX, SEMA3D, COL5A2, TTR, GBA1, WDPCP, IFT74, TTC8, TMEM218, WDR45, SAA1, MT-TL2,
ATXN3, CC2D2A, BBS2, BBS12, CEP104, DST, SLX4, DLST, PRKN, TBX1, EPAS1, FANCL, CYB561, CEP19, SCN2A, SALL4, SLC6A8, SMO, SEC24C, PODXL, TCTN2
